Disease: Hantavirus hemorrhagic fever with renal syndrome
Species: Xenopus laevis
Database: Alliance of Genome Resources disease annotations
Description: A viral infectious disease that is a hemorrhagic fever, located in kidney, has material basis in Orthohantavirus dobravaense, Orthohantavirus hantanense, Orthohantavirus puumalaense, or Orthohantavirus seoulense, which are carried and transmitted by rodents. The infection has symptom headache, has symptom fever, has symptom muscle pains, has symptom facial flush, has symptom petechiae, has symptom proteinuria, and has symptom renal failure.
Identifier: DOID:11266
Synonyms: epidemic hemorrhagic fever; hemorrhagic fever renal syndrome; hemorrhagic fever with renal syndrome; hemorrhagic nephroso nephritis; hemorrhagic nephrosonephritis; HFRS
Parent terms: is a syndrome; is a kidney disease; is a Viral Hemorrhagic Fevers; is a Hantavirus Infections
Evidence codes: IEA electronic annotation

Associated genes (5):
- alb.L (albumin L homeolog): marker via orthology, IEA based on ALB (Hsa)
- alb.S (albumin S homeolog): marker via orthology, IEA based on ALB (Hsa)
- ifng.L (interferon gamma L homeolog): marker via orthology, IEA based on IFNG (Hsa)
- ifng.S (interferon gamma S homeolog): marker via orthology, IEA based on IFNG (Hsa)
- itgb3.L (integrin subunit beta 3 L homeolog): marker via orthology, IEA based on ITGB3 (Hsa)
